# XPodNet - protein-protein interactions in the podocyte expanded by STRING Mus musculus WP2309

Organism: Mus musculus
Source: Enrichr library WikiPathways 2016
Set type: genes taking part in a curated pathway
Resource: http://www.wikipathways.org/index.php/Download_Pathways

Genes (808):
Abcc3, Abl1, Acp1, Actb, Actl6b, Actn2, Actn4, Actr2, Actr3, Acvr2b, Acvrl1, Adam10, Adam12, Adcy1, Adcyap1r1, Add2, Adipor1, Adrb1, Agrn, Agtr1a, Agtrap, Ajuba, Akt1, Akt3, Angpt1,
Angptl2, Angptl3, Angptl4, Anxa2, Ap2a2, Apba1, Apbb1ip, Apc, Aph1a, Aph1b, Appl2, Arf6, Arhgap24, Arhgap32, Arhgap33, Arhgap35, Arhgdia, Arhgef7, Arnt, Arnt2, Arpc1a, Arpc1b, Arpc2, Arpc3, Arpc4,
Arpc5, Arpc5l, Arrb1, Arrb2, Dok1, Atg10, Atg12, Atg5, Atg7, Atp6v0a1, Atp9a, Axin1, Bad, Bag1, Bahd1, Baiap2, Bax, Bbc3, Bcam, Bcar1, Bcl2, Bcl2l1, Bcl2l11, Bcl2l2, Bhlhe40,
Bid, Bik, Birc5, Blk, Blnk, Bmal1, Bmp4, Bmp6, Bmp7, Bmpr1a, Bmpr1b, Bmpr2, Braf, Brd7, Btla, Cacng4, Cacng5, Calb2, Camk2a, Camk2b, Camk2d, Camk2g, Capza1, Capza2, Capzb,
Carf, Carm1, Cask, Casp3, Casp8, Cav1, Cbl, Ccn1, Ccn2, Ccna2, Ccnd1, Ccnd2, Ccnd3, Ccne1, Ccng1, Ccng2, Ccni, Cd151, Cd19, Cd22, Cd247, Cd28, Cd2ap, Cd3e, Cd47,
Cd5, Cdc25b, Cdc42ep1, Cdc42ep4, Cdc42ep5, Cdh1, Cdh2, Cdh22, Cdh3, Cdh4, Cdh5, Cdh7, Cdk17, Cdk4, Cdk5, Cdk5r1, Cdk5rap2, Cdk6, Cdk9, Cdkn1a, Cdkn1b, Cdkn2a, Cebpa, Cfh, Cgn,
Chd1l, Chn2, Cldn1, Cldn2, Cldn3, Cldn4, Cldn5, Cldn6, Cldn7, Cldn8, Clic5, Clnk, Clock, Cmip, Cntn2, Cntnap1, Col18a1, Col4a3, Col4a4, Col4a5, Coq6, Crb2, Crim1, Crk, Crkl,
Crtam, Csf1, Csf1r, Csk, Csnk2a1, Ctbp1, Ctla4, Ctnna1, Ctnna2, Ctnna3, Ctnnb1, Ctnnbip1, Ctnnd1, CTSV, Cttn, Cul2, Cxadr, Cxcl10, Cxcl12, Cxcl16, Cxxc5, Cyfip1, Cyp26a1, Dag1, Dbn1,
Ddn, Ddr1, Diablo, Diaph1, Dicer1, Dlk1, Dll1, Dll4, Dnm1, Dnm2, Dnm3, Dock4, Dok2, Drp2, Dsg1a, Dvl1, Dvl2, Dvl3, E2f1, E2f3, Ednra, Efnb1, Efnb2, Efnb3, Efs,
Egln2, Egln3, Eif4enif1, Eloc, Enah, Eng, Enkur, Ep300, Epas1, Epb41l5, Epha2, Epha4, Epha6, Ephb2, Ephb6, Epor, Eps8, Erbb4, Esrrb, Ext1, Ezr, F11r, F3, Trf, Fadd, Fas,
Fat1, Fbln2, Fbxw7, Fcgrt, Ffar4, Fgd1, Fhl2, Fhl3, Fkbpl, Fktn, Flii, Flt1, Fn1, Fos, Foxa2, Foxc2, Fras1, Frs2, Frs3, Fyb1, Fyn, Gab1, Gab2, Gab3, Gabra4,
Gabrb2, Gabrg2, Gadd45g, Gata4, Gigyf1, Gimap1-gimap5, Gipc1, Git1, Gja1, Gjb6, Gmcl1, Gne, Grb10, Grb2, Grb7, Gria2, Grid2, Grin1, Grin2a, Grin2b, Grip1, Gsk3b, Hand1, Hand2, Hcls1,
Hdac2, Herpud1, Hes6, Hey1, Hgs, Hif1a, Hif1an, Hk1, Homer3, Hoxd1, Hras, Hsp90aa1, Hsp90ab1, Hspa8, Hspg2, Htra1, Htt, Icam2, Icam5, Id2, Igf1, Igf1r, Igfbp2, Igfbp3, Igfbp7,
Igsf5, Il7r, Ilk, Inf2, Ing4, Inpp5d, Inppl1, Insr, Invs, Iqgap1, Irs1, Irs2, Isl1, Itga1, Itga2, Itga3, Itga5, Itga6, Itga7, Itga8, Itgav, Itgax, Itgb1, Itgb3, Itgb4,
Itgb5, Itsn1, Jak2, Jam3, Jaml, Jup, Kank2, Kat2a, Kat2b, Kcna2, Kcnma1, Kcnmb1, Kcp, Kdr, Khdrbs1, Khdrbs3, Kif17, Kif26a, Kif2a, Kif3b, Kif5a, Kifap3, Kirrel1, Kirrel2, Kirrel3,
Kl, Klc1, Klc2, Krt7, Krt8, L1cam, Lama1, Lama2, Lama5, Lamb1, Lamb2, Lamc1, Lamc2, Lamc3, Lasp1, Lck, Lcp2, Ldb1, Ldb3, Lef1, Lepr, Lgals1, Lhx3, Lims1, Lims2,
Lin7a, Lmx1b, Lnx1, Lrp1b, Lrp4, Lrrc7, Lrrk2, Ltbp1, Ltbp3, Lyn, Mafb, Magi1, Magi2, Map1a, Map1lc3a, Map2, Map2k1, Map2k2, Map2k5, Map2k7, Map3k5, Map4k1, Map4k4, Mapk1, Mapk3,
Mapk8, Mapk8ip2, Mapk8ip3, Mapk9, Mapkap1, Mapt, Matr3, Mc1r, Mcf2l, Mcm7, Mdm2, Mdm4, Med25, Med28, Mef2a, Met, Micall2, Mlph, Mpdz, Pfn2, Mpz, Mras, Mtor, Mtpn, Mybl2,
Mycn, Myh10, Myh9, Myo1e, Myo1c, Myoc, Myoz1, Myoz2, Nck1, Nck2, Nckipsd, Ncoa1, Ncstn, Ndn, Nectin1, Nectin3, Nedd4l, Nedd9, Neo1, Net1, Nf2, Nfatc3, Nfatc4, Ngf, Nherf2, Nid1,
Nid2, Nkd1, Nkd2, Nmrk2, Nos1, Notch1, Notch2, Notch3, Notch4, Nphp1, Nphs1, Nphs2, Npr1, Nr2f2, Nr4a3, Nrip1, Nrip3, Nrn1, Nrp1, Nrp2, Nrxn1, Nsd1, Nt5e, Ntrk2, Ntrk3,
Ocln, Oga, Olfm1, Olig1, Olig2, P4ha1, Pak2, Pak3, Palld, Pard3, Pard6a, Pard6b, Parva, Patj, Pawr, Pax2, Pax6, Pax8, Pcna, Pdcd6, Pdcd6ip, Pde3a, Pdgfrb, Pdpn, Pdss2,
Pdxp, Pecam1, Pex19, Pfn1, Pfn3, Pgm5, Pick1, Pik3c2a, Pik3ca, Pik3cb, Pik3cd, Pik3cg, Pik3r1, Pik3r2, Pik3r3, Pik3r5, Pik3r6, Pip5k1c, Pitx2, Pak1, Pknox1, Pkp4, Pla2r1, Plau, Plaur,
Plce1, Plcg1, Plcg2, Plec, Plekhh2, Plxna1, Polr2b, Porcn, Ppara, Ppp1ca, Ppp2ca, Ppp2r1a, Ppp3ca, Prkaca, Prkacb, Prkar2a, Prkca, Prkcd, Prkce, Prkci, Prkcz, Pkd1, Pkd2, Prkx, Prmt1,
Prnp, Prop1, Prpf40a, Psen1, Psen2, Psenen, Psmd7, Pten, Ptger4, Ptgs2, Ptk2, Ptk2b, Ptpn11, Ptpn12, Ptpn13, Ptpn6, Ptpra, Ptprc, Ptprf, Ptpro, Pxn, Rab27a, Rab38, Rab3a, Rab3b,
Rab4a, Rab4b, Rab8a, Rab8b, Rabgef1, Rac1, Racgap1, Rack1, Raf1, Ralgps1, Rapgef2, Rara, Rarb, Rasa1, Raver1, Rbfox1, Rbpj, Dsc1, Ret, Rhoa, Rin1, Ripk1, Ripor1, Rnf123, Rnf128,
Zfp36, Robo1, Robo2, Rph3a, Rps6ka5, Rrn3, Rspo2, Rtkn, Rufy1, Rxra, Scel, Scrib, Sdcbp, Sdk1, Sema3a, Sema3f, Septin2, Sfn, Sgca, Sgcd, Sgcz, Spp1, Sh2b1, Sh2d1a, Sh2d4a,
Sh3bp1, Sh3gl1, Sh3gl2, Sh3kbp1, Shc1, Shc2, Shcbp1, Siglece, Sirpa, Sirt1, Skap2, Skp2, Slamf1, Slc29a4, Slc34a1, Slc43a1, Slc4a1, Slc6a2, Slc6a3, Smad1, Smad2, Smad3, Smad4, Smad6, Smad7,
Smarca4, Smarcal1, Smarcd3, Smurf1, Smurf2, Snai1, Snta1, Sntb1, Sntb2, Socs6, Sorbs1, Sorbs3, Sos1, Sos2, Sp1, Sparc, Sphk2, Spn, Sptan1, Sptbn1, Src, Srcin1, Stmn1, STRA13, Strap,
Stt3b, Stub1, Stxbp5, Sulf1, Sult1b1, Sumo1, Sv2b, Syk, Synpo, Synpo2, Syt1, Syt13, Sytl1, Sytl2, Sytl3, Sytl4, Syvn1, Tab1, Taf5, Tagln, Tarbp2, Tax1bp3, Tbc1d4, Tbxa2r, Tcf21,
Tcf3, Tcf7l1, Tcf7l2, Tek, Tgfb1, Tgfb2, Tgfb3, Tgfbr1, Tgfbr2, Tgfbr3, Themis, Thra, Thrb, Tiam1, Tie1, Tjp1, Tln1, Tln2, Tmed2, Tnf, Tns2, Tob2, Tonsl, Trib3, Trim24,
Trp53, Trpc6, Trpm7, Trpv5, Tsc1, Tsc2, Tsg101, Tsga10, Tspan7, Tuba1a, Ube2i, Ubqln2, Uchl1, Usp7, Usp8, Utrn, Vamp1, Vangl1, Vangl2, Vasp, Vav2, Vcl, Vcp, Vdr, Vegfa,
Vhl, Vim, Vps28, Vtn, Vwf, Was, Wasf1, Wdfy3, Wdr12, Wif1, Wipf1, Wls, Wnt1, Wt1, Wtip, Wwc1, Wwp1, Yes1, Ywhab, Ywhae, Ywhag, Ywhah, Ywhaq, Zeb2, Zfp128,
Zfp423, Zhx1, Zhx2, Zhx3, ZNF565, Zyx
